GO term: FMN metabolic process
Species: Schizosaccharomyces pombe
Database: Gene Ontology annotations
Description: The chemical reactions and pathways involving FMN, riboflavin 5'-(dihydrogen phosphate), a coenzyme for a number of oxidative enzymes including NADH dehydrogenase.
Identifier: GO:0046444
Synonyms: FMN metabolism
Parent terms: is a nucleoside monophosphate metabolic process; is a ribonucleotide metabolic process; is a flavin-containing compound metabolic process
Child terms with annotated genes: FMN biosynthetic process (1)
Aspect: biological process
Evidence codes: ISS sequence or structural similarity

Genes annotated directly (1):
- nad1 (FAD synthetase Nad1): involved in, ISS

Further genes annotated to more specific terms (1):
fmn1
